Disease: Wilson disease
Species: Caenorhabditis elegans
Database: Alliance of Genome Resources disease annotations
Description: A metal metabolism disease that is characterized by excess copper stored in various body tissues, particularly the liver, brain, and corneas of the eyes.
Identifier: DOID:893
Synonyms: cerebral pseudoscleroses; cerebral pseudosclerosis; copper storage disease; hepatic form of Wilson disease; Hepatocerebral Degeneration; hepatocerebral degenerations
Parent terms: is a liver disease; is a movement disease; is a basal ganglia disease; is a metal metabolism disorder; is a Nervous System Heredodegenerative Disorders; is a Metabolic Brain Diseases, Inborn
Evidence codes: IEA electronic annotation

Associated genes (13):
- asm-1 (Sphingomyelin phosphodiesterase 1): implicated via orthology, IEA based on Smpd1 (Rno)
- asm-2 (Sphingomyelin phosphodiesterase 2): implicated via orthology, IEA based on Smpd1 (Rno)
- asm-3 (Putative sphingomyelin phosphodiesterase asm-3;Sphingomyelin phosphodiesterase): implicated via orthology, IEA based on Smpd1 (Rno)
- chca-1 (Copper transport protein): implicated via orthology, IEA based on Ctr1B (Dme)
- cua-1 (P-type Cu(+) transporter): marker via orthology, IEA based on Atp7a (Rno) | implicated via orthology, IEA based on ATP7B (Hsa), Atp7b (Mmu), Atp7b (Rno), CCC2 (Sce)
- cyp-44A1 (putative cytochrome P450 CYP44): implicated via orthology, IEA based on Cyp27b1 (Rno)
- F31E8.4 (Copper transport protein): implicated via orthology, IEA based on Ctr1B (Dme)
- F58G6.3 (Copper transport protein): implicated via orthology, IEA based on Ctr1B (Dme)
- hmgr-1 (3-hydroxy-3-methylglutaryl coenzyme A reductase): implicated via orthology, IEA based on Hmgcr (Rno)
- K12C11.3 (Copper transport protein;Copper transporter): implicated via orthology, IEA based on Ctr1B (Dme)
- K12C11.6 (Copper transport protein): implicated via orthology, IEA based on Ctr1B (Dme)
- nex-2 (Annexin): marker via orthology, IEA based on Anxa5 (Rno)
- Y58A7A.1 (Copper transport protein): implicated via orthology, IEA based on Ctr1B (Dme)
